microRNA set: KIF20A
Species: Homo sapiens
Database: miEAA, miRTarBase mature

microRNAs (5):
- hsa-miR-192-5p
- hsa-miR-215-5p
- hsa-miR-92a-3p
- hsa-miR-23a-3p
- hsa-miR-124-3p
